microRNA set: AC004837.5
Species: Homo sapiens
Database: miEAA, NPInter mature

microRNAs (9):
- hsa-miR-106a-3p
- hsa-miR-15b-5p
- hsa-miR-16-1-3p
- hsa-miR-195-3p
- hsa-miR-338-3p
- hsa-miR-382-5p
- hsa-miR-424-5p
- hsa-miR-497-3p
- hsa-miR-503-3p
